Organism: Schizosaccharomyces pombe
Source: Gene Ontology annotations
Aspect: cellular component
Evidence codes: IBA biological aspect of ancestor; IDA direct assay; IEA electronic annotation; IPI physical interaction; ISO sequence orthology

Genes annotated directly (13):
- tif302 (translation initiation factor eIF3 core subunit b): part of, IDA PMID:19061185; IEA
- tif303 (translation initiation factor eIF3 core subunit c): part of, IDA PMID:19061185; IEA
- tif308 (translation initiation factor eIF3h (p40)): part of, IDA PMID:19061185; IBA; IEA
- sui1 (translation initiation factor eIF1): part of, IBA
- tif307 (translation initiation factor eIF3 core subunit g): part of, IDA PMID:19061185; IEA
- sum1 (translation initiation factor eIF3i): part of, IPI with int6 PMID:12006658; IDA PMID:19061185; IEA
- tif310 (translation initiation factor eIF3j (p35)): part of, ISO; IEA
- moe1 (translation initiation factor eIF3d): part of, IDA PMID:19061185; IEA
- asc1 (methionyl and glutamyl-tRNA synthetase cofactor): part of, IDA PMID:31285271
- tif306 (translation initiation factor eIF3f): part of, IDA PMID:19061185; IEA
- tif313 (translation initiation factor eIF3m): part of, IDA PMID:19061185; IEA
- int6 (translation initiation factor): part of, IDA PMID:11071923; IDA PMID:19061185; IEA
- tif301 (translation initiation factor eIF3 core subunit a): part of, IDA PMID:19061185; IEA

GO term: eukaryotic 43S preinitiation complex
A protein complex composed of the 40S ribosomal subunit plus eIF1, eIF1A, eIF3, eIF5, and eIF2-GTP-bound methionyl-initiator methionine tRNA.
Identifier: GO:0016282
Synonyms: eukaryotic 43S pre-initiation complex
Parent terms: is a cytosolic translation preinitiation complex
